GO term: nuclear envelope
Species: Candida dubliniensis CD36
Database: Gene Ontology annotations
Description: The double lipid bilayer that encloses the nucleus, separating its contents from the cytoplasm. It consists of an inner and outer nuclear membrane, with an intermembrane space (20-40 nm wide, also called the perinuclear space) between them. The envelope is supported by the nuclear lamina and contains nuclear pore complexes, which regulate molecular transport.
Identifier: GO:0005635
Parent terms: is a organelle envelope; part of nucleus; part of endomembrane system
Child terms with annotated genes: nuclear pore (3); nuclear membrane (7)
Aspect: cellular component
Evidence codes: IEA electronic annotation

Genes annotated directly: located in, IEA (7):
- CD36_09260 (uncharacterized protein)
- CD36_50180 (karyopherin alpha)
- PMR1 (Ca(2+)/Mn(2+)-transporting P-type ATPase)
- CWH43 (Cwh43p)
- CD36_84070 (uncharacterized protein)
- CD36_33920 (uncharacterized protein)
- CD36_22340 (uncharacterized protein)

Further genes annotated to more specific terms (10):
- CD36_03960 (nucleoporin)
- CD36_29210 (uncharacterized protein)
- CD36_43590 (FG-nucleoporin)
- CD36_44840 (nucleocytoplasmic transporter)
- CD36_53300 (nucleoporin)
- CD36_63130 (uncharacterized protein)
- CD36_86490 (uncharacterized protein)
- KAR2 (Hsp70 family ATPase)
- MLP1 (Mlp1p)
- SLA1 (cytoskeletal protein-binding protein)
